Organism: Homo sapiens
Source: Probes & Drugs

Targets (5):
- CLK1 (CDC like kinase 1): biochemical pActivity 6.1
- DYRK1A (dual specificity tyrosine phosphorylation regulated kinase 1A): biochemical pActivity 5.75
- CCNT1 (cyclin T1): cellular pActivity 6.32
- CDK9 (cyclin dependent kinase 9): cellular pActivity 6.32
- RIPK1 (receptor interacting serine/threonine kinase 1): biochemical pActivity 5.34

Compound: AV123
